PENTOBARBITAL
Homo sapiens, Probes & Drugs

Targets (32):
- ALDH1A1 (aldehyde dehydrogenase 1 family member A1): biochemical pActivity 4.5
- CHRNA4 (cholinergic receptor nicotinic alpha 4 subunit): antagonist
- CHRNA7 (cholinergic receptor nicotinic alpha 7 subunit): antagonist
- CYP3A4 (cytochrome P450 family 3 subfamily A member 4): biochemical pActivity 4.5
- GABRA1 (gamma-aminobutyric acid type A receptor subunit alpha1): positive allosteric modulator; biochemical pActivity 5.08; drug target
- GABRA2 (gamma-aminobutyric acid type A receptor subunit alpha2): positive allosteric modulator; biochemical pActivity 5.08; drug target
- GABRA3 (gamma-aminobutyric acid type A receptor subunit alpha3): positive allosteric modulator; biochemical pActivity 5.08; drug target
- GABRA4 (gamma-aminobutyric acid type A receptor subunit alpha4): positive allosteric modulator; biochemical pActivity 5.08; drug target
- GABRA5 (gamma-aminobutyric acid type A receptor subunit alpha5): positive allosteric modulator; biochemical pActivity 5.08; drug target
- GABRA6 (gamma-aminobutyric acid type A receptor subunit alpha6): positive allosteric modulator; biochemical pActivity 5.08; drug target
- GABRB1 (gamma-aminobutyric acid type A receptor subunit beta1): positive allosteric modulator; biochemical pActivity 5.08; drug target
- GABRB2 (gamma-aminobutyric acid type A receptor subunit beta2): positive allosteric modulator; biochemical pActivity 5.08; drug target
- GABRB3 (gamma-aminobutyric acid type A receptor subunit beta3): positive allosteric modulator; biochemical pActivity 5.08; drug target
- GABRD (gamma-aminobutyric acid type A receptor subunit delta): positive allosteric modulator; biochemical pActivity 5.08; drug target
- GABRE (gamma-aminobutyric acid type A receptor subunit epsilon): positive allosteric modulator; biochemical pActivity 5.08; drug target
- GABRG1 (gamma-aminobutyric acid type A receptor subunit gamma1): positive allosteric modulator; biochemical pActivity 5.08; drug target
- GABRG2 (gamma-aminobutyric acid type A receptor subunit gamma2): positive allosteric modulator; biochemical pActivity 5.08; drug target
- GABRG3 (gamma-aminobutyric acid type A receptor subunit gamma3): positive allosteric modulator; biochemical pActivity 5.08; drug target
- GABRP (gamma-aminobutyric acid type A receptor subunit pi): positive allosteric modulator; biochemical pActivity 5.08; drug target
- GABRQ (gamma-aminobutyric acid type A receptor subunit theta): positive allosteric modulator; biochemical pActivity 5.08; drug target
- GRIA2 (glutamate ionotropic receptor AMPA type subunit 2): antagonist
- GRIK2 (glutamate ionotropic receptor kainate type subunit 2): antagonist
- GRIN1 (glutamate ionotropic receptor NMDA type subunit 1): antagonist
- GRIN2A (glutamate ionotropic receptor NMDA type subunit 2A): antagonist
- GRIN2B (glutamate ionotropic receptor NMDA type subunit 2B): antagonist
- GRIN2C (glutamate ionotropic receptor NMDA type subunit 2C): antagonist
- GRIN2D (glutamate ionotropic receptor NMDA type subunit 2D): antagonist
- GRIN3A (glutamate ionotropic receptor NMDA type subunit 3A): antagonist
- GRIN3B (glutamate ionotropic receptor NMDA type subunit 3B): antagonist
- KDM4E (lysine demethylase 4E): biochemical pActivity 4.4
- NR1I2 (nuclear receptor subfamily 1 group I member 2): activator
- OPRD1 (opioid receptor delta 1): biochemical pActivity 4.72
